# autoimmune thyroiditis

Organism: Homo sapiens
Source: DISEASES (Jensen lab), knowledge channel; confidence from 1 to 5

An autoimmune disease of endocrine system that involves inflammation located in thyroid gland caused by the immune system reacting against its own tissues.

Genes annotated directly: confidence 5, MedlinePlus (6):
CTLA4 FOXP3 HLA-DRB1 PTPN22 SLC26A4 TG

Identifier: DOID:7188
Synonyms: lymphocytic thyroiditis; lymphomatous thyroiditis
Parent terms: is a autoimmune disease of endocrine system; is a thyroiditis
